Organism: Nakaseomyces glabratus CBS 138
Source: Gene Ontology annotations
Aspect: biological process
Evidence codes: IEA electronic annotation

Genes annotated directly (2):
- CAGL0M13937g: acts upstream of or within, IEA
- CAGL0M07425g: acts upstream of or within, IEA

Further genes annotated to more specific terms (53):
- ASC1 (40S ribosomal protein RACK1 ASC1)
- CAGL0A04301g
- CAGL0B02013g
- CAGL0C04499g
- CAGL0C05423g
- CAGL0E00847g
- CAGL0E01485g
- CAGL0E03608g
- CAGL0E05720g
- CAGL0F01397g
- CAGL0F04741g
- CAGL0F06391g
- CAGL0F09075g
- CAGL0G02805g
- CAGL0H03245g
- CAGL0H06281g
- CAGL0H07535g
- CAGL0H07667g
- CAGL0I03102g
- CAGL0I05038g
- CAGL0I07029g
- CAGL0I09064g
- CAGL0I09218g
- CAGL0J02816g
- CAGL0J03256g
- CAGL0J05632g
- CAGL0J11396g
- CAGL0J11638g
- CAGL0K04411g
- CAGL0K06017g
- CAGL0K07117g
- CAGL0K08096g
- CAGL0K10318g
- CAGL0K12452g
- CAGL0L02211g
- CAGL0L04840g
- CAGL0L06182g
- CAGL0M09361g
- CAGL0M10153g
- CAGL0M10890g
- GCN2 (serine/threonine-protein kinase GCN2)
- GCN3 (translation initiation factor eIF2B subunit alpha)
- GEA2 (Arf family guanine nucleotide exchange factor GEA2)
- GLC7 (type 1 serine/threonine-protein phosphatase catalytic subunit GLC7)
- MKK1 (mitogen-activated protein kinase kinase MKK1)
- PDE2 (3',5'-cyclic-nucleotide phosphodiesterase PDE2)
- RAD6 (E2 ubiquitin-conjugating protein RAD6)
- RAS1 (Ras family GTPase RAS1)
- SLT2 (mitogen-activated serine/threonine-protein kinase SLT2)
- SNF1 (AMP-activated serine/threonine-protein kinase catalytic subunit SNF1)
- STE2 (alpha-factor pheromone receptor STE2)
- TDH3 (glyceraldehyde-3-phosphate dehydrogenase (phosphorylating) TDH3)
- YPK2 (putative protein kinase YPK2)

GO term: regulation of signal transduction
Any process that modulates the frequency, rate or extent of signal transduction.
Identifier: GO:0009966
Parent terms: is a regulation of cell communication; is a regulation of signaling; is a regulation of response to stimulus
Regulates: regulates signal transduction
Child terms with annotated genes: regulation of G protein-coupled receptor signaling pathway (2); positive regulation of signal transduction (15); negative regulation of signal transduction (34); regulation of intracellular signal transduction (50); regulation of glucose mediated signaling pathway (5)
